cellular response to light stimulus
Danio rerio, FishEnrichr library Phenotype GeneRIF Predicted zscore

Set type: genes predicted for the term from their co-expression with genes already linked to it

Genes (61):
- cyp19a1a (cytochrome P450 family 19 subfamily A member 1a)
- emx3 (empty spiracles homeobox 3)
- tfpi2 (tissue factor pathway inhibitor 2)
- gcgrb (glucagon receptor b)
- scube1 (signal peptide, CUB domain, EGF-like 1)
- fosl2 (FOS like 2, AP-1 transcription factor subunit)
- ghsra (growth hormone secretagogue receptor a)
- fgf1a (fibroblast growth factor 1a)
- csf3a (colony stimulating factor 3 (granulocyte) a)
- avpr1ab (arginine vasopressin receptor 1Ab)
- neurog3 (neurogenin 3)
- fosab (Fos proto-oncogene, AP-1 transcription factor subunit b)
- nr4a3 (nuclear receptor subfamily 4, group A, member 3)
- slit2 (slit homolog 2 (Drosophila))
- cobl (cordon-bleu WH2 repeat protein)
- gdnfa (glial cell derived neurotrophic factor a)
- soat2 (sterol O-acyltransferase 2)
- zic3 (zic family member 3 heterotaxy 1 (odd-paired homolog, Drosophila))
- cdx1b (caudal type homeobox 1 b)
- celf2 (cugbp, Elav-like family member 2)
- il4 (interleukin 4)
- pth4 (parathyroid hormone 4)
- il6 (interleukin 6 (interferon, beta 2))
- nr5a1a (nuclear receptor subfamily 5, group A, member 1a)
- tafazzin (tafazzin, phospholipid-lysophospholipid transacylase)
- sox17 (SRY-box transcription factor 17)
- mef2cb (myocyte enhancer factor 2cb)
- rxfp1 (relaxin family peptide receptor 1)
- opn4xb (opsin 4xb)
- aicda (activation induced cytidine deaminase)
- galr2b (galanin receptor 2b)
- draxina (dorsal inhibitory axon guidance protein a)
- tgfb1a (transforming growth factor, beta 1a)
- fgf23 (fibroblast growth factor 23)
- cc2d2a (coiled-coil and C2 domain containing 2A)
- mtf1 (metal-regulatory transcription factor 1)
- dnaaf11 (dynein axonemal assembly factor 11)
- abrab (actin binding Rho activating protein b)
- fgf5 (fibroblast growth factor 5)
- hsp70.3 (heat shock cognate 70-kd protein, tandem duplicate 3)
- msi2b (musashi RNA-binding protein 2b)
- reep6 (receptor accessory protein 6)
- tnfb (tumor necrosis factor b (TNF superfamily, member 2))
- p2rx3a (purinergic receptor P2X, ligand-gated ion channel, 3a)
- tnni1a (troponin I type 1a (skeletal, slow))
- cyp21a2 (cytochrome P450 family 21 subfamily A member 2)
- ifng1r (interferon gamma related)
- kcnip3b (potassium voltage-gated channel interacting protein 3b)
- hsp90aa1.2 (heat shock protein 90 alpha family class A member 1, tandem duplicate 2)
- ndr2 (nodal-related 2)
- nphs1 (NPHS1 adhesion molecule, nephrin)
- sim1a (SIM bHLH transcription factor 1a)
- mul2 (mitochondrial E3 ubiquitin protein ligase 2)
- rdh1 (retinol dehydrogenase 1)
- pcdh15a (protocadherin-related 15a)
- spred2b (sprouty related EVH1 domain containing 2b)
- cxcr2 (C-X-C motif chemokine receptor 2)
- smad7 (SMAD family member 7)
- ldb2a (LIM domain binding 2a)
- egfra (epidermal growth factor receptor a (erythroblastic leukemia viral (v-erb-b) oncogene homolog, avian))
- msc (musculin (activated B-cell factor-1))
